Global Developmental Delay, Lung Cysts, Overgrowth, and Wilms Tumor
Homo sapiens, Rat Genome Database disease ontology annotations

Identifier: DOID:9005606
Synonyms: GLOBAL DEVELOPMENTAL DELAY - LUNG CYSTS - OVERGROWTH - WILMS TUMOR SYNDROME; GLOW; GLOW syndrome; GLOW syndrome, somatic mosaic
Parent terms: is a nephroblastoma; is a syndrome; is a Cysts; is a Developmental Disabilities
Evidence codes: IAGP association of genotype and phenotype

Genes annotated directly (1):
- DICER1 (dicer 1, ribonuclease III): IAGP from ClinVar; IAGP from OMIM; IAGP from ClinVar PMID:16199547; 8 more
